autophagosome maturation
Bos taurus, Gene Ontology annotations

Removal of PI3P and Atg8/LC3 after the closure of the phagophore and before the fusion with the endosome/lysosome (e.g. mammals and insects) or vacuole (yeast), and that very likely destabilizes other Atg proteins and thus enables their efficient dissociation and recycling.

Identifier: GO:0097352
Synonyms: autophagic vacuole fusion; autophagic vacuole maturation
Parent terms: is a protein-containing complex disassembly; part of macroautophagy
Child terms with annotated genes: autophagosome membrane docking (5)
Aspect: biological process
Evidence codes: IBA biological aspect of ancestor; IEA electronic annotation; ISS sequence or structural similarity

Genes annotated directly (6):
- VAMP8 (vesicle associated membrane protein 8): involved in, ISS; IEA
- RUBCNL (rubicon like autophagy enhancer): involved in, ISS; IBA
- VCP (valosin containing protein): involved in, IBA; IEA; ISS
- MAP1LC3A (microtubule associated protein 1 light chain 3 alpha): involved in, IBA; IEA
- SNAP29 (synaptosome associated protein 29): involved in, ISS; IEA
- STX17 (syntaxin 17): involved in, ISS; IEA

Genes annotated directly: involved in, IEA (12):
- ATG14 (autophagy related 14)
- CHMP1B (charged multivesicular body protein 1B)
- CHMP3 (charged multivesicular body protein 3)
- CHMP4A (charged multivesicular body protein 4A)
- CHMP4C (charged multivesicular body protein 4C)
- CHMP5 (charged multivesicular body protein 5)
- CHMP6 (charged multivesicular body protein 6)
- SNX14 (sorting nexin 14)
- TECPR1 (tectonin beta-propeller repeat containing 1)
- UBQLN1 (ubiquilin 1)
- VPS16 (VPS16 core subunit of CORVET and HOPS complexes)
- VPS33A (VPS33A core subunit of CORVET and HOPS complexes)

Genes annotated directly: involved in, IBA (9):
- AFG2B (AFG2 AAA ATPase homolog B)
- ATG12 (autophagy related 12)
- ATP6V0A1 (ATPase H+ transporting V0 subunit a1)
- ATP6V0A2 (ATPase H+ transporting V0 subunit a2)
- ATP6V0A4 (ATPase H+ transporting V0 subunit a4)
- GABARAP (GABA type A receptor-associated protein)
- GABARAPL1 (GABA type A receptor associated protein like 1)
- GABARAPL2 (GABA type A receptor associated protein like 2)
- MAP1LC3B (microtubule associated protein 1 light chain 3 beta)

Further genes annotated to more specific terms (1):
VMP1
